GO term: aryl sulfotransferase activity
Species: Sus scrofa
Database: Gene Ontology annotations
Description: Catalysis of the reaction: 3'-phosphoadenosine 5'-phosphosulfate + a phenol = adenosine 3',5'-bisphosphate + an aryl sulfate.
Identifier: GO:0004062
Synonyms: aryl sulphotransferase activity
Parent terms: is a sulfotransferase activity
Aspect: molecular function
Evidence codes: IBA biological aspect of ancestor; IEA electronic annotation

Genes annotated directly (3):
- SULT2A1 (sulfotransferase family 2A member 1): enables, IEA
- SULT2B1 (sulfotransferase family 2B member 1): enables, IEA
- LOC100152150 (amine sulfotransferase-like): enables, IEA

Genes annotated directly: enables, IBA; IEA (7):
A0A287BPX1, SULT1A3, SULT1B1, SULT1C2, SULT1C3, SULT1C4, SULT1E1
